Relations of Homo sapiens TM4SF20 in curated interaction databases, through Pathway Commons

TM4SF20 interacts with AK1 (BioGRID) [PMID 33961781]; ATP23 (BioGRID) [PMID 33961781]; BBS1 (IntAct) [PMID 18000879]; CAB39 (BioGRID) [PMID 26186194]; CD74 (IntAct/BioGRID) [PMID 26186194, 28514442, 33961781]; CYP4F3 (BioGRID) [PMID 33961781]; EBP (IntAct/BioGRID) [PMID 28514442]; EMC7 (BioGRID) [PMID 33961781]; FAM210B (IntAct/BioGRID) [PMID 26186194, 28514442, 33961781]; FAM241B (IntAct/BioGRID) [PMID 28514442]; HSDL1 (IntAct/BioGRID) [PMID 26186194, 28514442, 33961781]; LMNA (BioGRID) [PMID 24623722]; MBOAT7 (IntAct/BioGRID) [PMID 26186194, 28514442]; MEP1B (IntAct) [PMID 27180358]; NINJ2 (IntAct/BioGRID) [PMID 32296183]; RHOA (BioGRID) [PMID 26186194]; TMEM186 (IntAct/BioGRID) [PMID 26186194, 28514442, 33961781]; TMEM43 (BioGRID) [PMID 26186194, 33961781]; VAMP3 (IntAct/BioGRID) [PMID 32296183]; VKORC1L1 (BioGRID) [PMID 26186194].